# cytochrome o ubiquinol oxidase complex

Organism: Escherichia coli K-12
Source: Gene Ontology annotations
Aspect: cellular component
Evidence codes: IBA biological aspect of ancestor; IDA direct assay; IPI physical interaction

A protein complex that possesses cytochrome o ubiquinol oxidase activity; consists of four polypeptide subunits and associated prosthetic groups.

Genes annotated directly (4):
- cyoA (cytochrome bo3 subunit 2): part of, IDA PMID:11017202; IPI PMID:11017202; IDA PMID:9378722
- cyoB (cytochrome bo3 subunit 1): part of, IDA PMID:11017202; IPI PMID:11017202; IDA PMID:6308657
- cyoC (cytochrome bo3 subunit 3): part of, IDA PMID:11017202; IPI PMID:11017202; IDA PMID:9378722; IBA
- cyoD (cytochrome bo3 subunit 4): part of, IDA PMID:11017202; IPI PMID:11017202; IDA PMID:9378722; IBA

Identifier: GO:0009319
Parent terms: is a cytochrome complex; is a respiratory chain complex; is a transmembrane transporter complex; is a oxidoreductase complex
